# MP_ABNORMAL_CD8_POSITIVE_ALPHA_BETA_MEMORY_T_CELL_MORPHOLOGY

Organism: Mus musculus
Source: MSigDB 2026.2.Mm, Mammalian Phenotype Ontology

any structural anomaly of a CD8-positive, alpha-beta T cell with memory phenotype indicated by being CD45RO and CD127-positive, or also described as being CD25-negative, CD44-high, and CD122- high

Members (115):
Agk, Apbb1ip, Arhgef1, Asb7, Atm, Bach2, Bahd1, Bcl3, Card11, Casp8, Cd22, Cd38, Cd3e, Cd44, Cd8b1, Cimap2, Clip2, Clpp, Cog6, Cpm, Ctla4, Ctsl, Cxcr2, Dcaf15, Dcaf5,
Dck, Dclre1c, Diaph1, Dicer1, Dnajc3, Dock2, Dock8, Dph6, Duoxa2, Dusp5, Elmo1, Fbxo7, Fgl1, Fnip1, Gk5, Gmds, Hbs1l, Hmgb1, Hoxc13, Ighg2c, Ikzf1, Il2rb, Inpp5d, Itk, Jak3,
Klk10, Krt1, Lair1, Lepr, Lig4, Lmbr1l, Mettl5, Mta1, Nckap1l, Ncr1, Nek8, Nfkb1, Nfkb2, Nlrp1a, Nmt1, Nrde2, Nup210, Nxn, Pank2, Parp1, Pax5, Pepd, Pik3r1, Plcg2, Pnp,
Ppp3cb, Prkdc, Psmb11, Ptpn22, Ptpn6, Ptprc, Rac2, Rag1, Rasgrp1, Rorc, Samd3, Serpina3g, Sh2b3, Siglecg, Slc6a4, Slco4c1, Snap25, Snrnp40, Spred1, Stat1, Stat2, Stat5b, Stk4, Syk, Tap1,
Tap2, Tbx21, Themis, Tmem127, Tmprss6, Tnfrsf1a, Tnfrsf9, Tnk2, Traf3ip3, Ube3c, Vav1, Xrcc5, Zap70, Zbtb1, Zfp335

Exact source: MP:0010837
